GO term: response to cold
Species: Homo sapiens
Database: Gene Ontology annotations
Description: Any process that results in a change in state or activity of a cell or an organism (in terms of movement, secretion, enzyme production, gene expression, etc.) as a result of a cold stimulus, a temperature stimulus below the optimal temperature for that organism.
Identifier: GO:0009409
Parent terms: is a response to stress; is a response to temperature stimulus
Child terms with annotated genes: cold acclimation (3); cellular response to cold (12)
Aspect: biological process
Evidence codes: IBA biological aspect of ancestor; IEA electronic annotation; IMP mutant phenotype; ISS sequence or structural similarity; TAS traceable author statement

Genes annotated directly (8):
- HSP90AA1 (heat shock protein 90 alpha family class A member 1): involved in, ISS
- GMPR (guanosine monophosphate reductase): involved in, TAS PMID:9813009
- CIRBP (cold inducible RNA binding protein): involved in, TAS PMID:9151692; IEA
- HSPD1 (heat shock protein family D (Hsp60) member 1): involved in, ISS
- METRNL (meteorin like, glial cell differentiation regulator): involved in, ISS; IEA
- ACOT11 (acyl-CoA thioesterase 11): involved in, IEA; ISS PMID:11696000
- TRPA1 (transient receptor potential cation channel subfamily A member 1): involved in, IMP PMID:20547126; IEA
- HSPA2 (heat shock protein family A (Hsp70) member 2): involved in, ISS

Genes annotated directly: involved in, IBA (4):
- SLC25A27 (solute carrier family 25 member 27)
- UCP1 (uncoupling protein 1)
- UCP2 (uncoupling protein 2)
- UCP3 (uncoupling protein 3)

Genes annotated directly: involved in, IEA (6):
- CHRNA7 (cholinergic receptor nicotinic alpha 7 subunit)
- JUND (JunD proto-oncogene, AP-1 transcription factor subunit)
- LRP11 (LDL receptor related protein 11)
- SCN11A (sodium voltage-gated channel alpha subunit 11)
- TRPM8 (transient receptor potential cation channel subfamily M member 8)
- ZNF516 (zinc finger protein 516)

Further genes annotated to more specific terms (11):
- APPL2 (adaptor protein, phosphotyrosine interacting with PH domain and leucine zipper 2)
- CIDEA (cell death inducing DFFA like effector a)
- DNAJC3 (DnaJ heat shock protein family (Hsp40) member C3)
- EIF2AK3 (eukaryotic translation initiation factor 2 alpha kinase 3)
- EIF2AK4 (eukaryotic translation initiation factor 2 alpha kinase 4)
- FOXO1 (forkhead box O1)
- NFKBIA (NFKB inhibitor alpha)
- PRKAA1 (protein kinase AMP-activated catalytic subunit alpha 1)
- RNF34 (ring finger protein 34)
- SAXO1 (stabilizer of axonemal microtubules 1)
- SLC9A1 (solute carrier family 9 member A1)
